# GPI anchor release (GO:0006507)

Organism: Homo sapiens
Source: miEAA, GO Annotations indirect mature

microRNAs (1):
- hsa-miR-505-3p
